GO term: respiratory chain complex IV
Species: Candidozyma auris
Database: Gene Ontology annotations
Description: A part of the respiratory chain, containing the 13 polypeptide subunits of cytochrome c oxidase, including cytochrome a and cytochrome a3. Catalyzes the oxidation of reduced cytochrome c by dioxygen (O2).
Identifier: GO:0045277
Synonyms: cytochrome c oxidase complex
Parent terms: is a cytochrome complex; is a respiratory chain complex; is a transmembrane transporter complex; is a oxidoreductase complex
Aspect: cellular component
Evidence codes: IEA electronic annotation

Genes annotated directly: part of, IEA (4):
B9J08_004646, B9J08_001351, B9J08_002765, B9J08_003005
